Pathway: phosphoinositide metabolic pathway
Species: Homo sapiens
Database: Rat Genome Database Pathway Ontology annotations
Description: Reversible phosphorylation of phosphatidylinositol at the 3, 4, and/or 5 position of the inositol ring with one or more phosphate groups by the action of phosphatidylinositol kinases and phosphatases gives rise to several different phosphoinositides (PIs) whose various distribution is important to cellular membrane identity. PIs are involved in various transport and trafficking, signaling and metabolic pathways. As such, alteration of PIs metabolism is implicated in a wide range of human diseases.
Identifier: PW:0002418
Parent terms: is a phosphatidylinositol metabolic pathway
Evidence codes: EXP inferred from experiment

Genes annotated directly: EXP from SMPDB (23):
AMBRA1 BECN1 CDIPT EGFR ERBB2 FIG4 INPP4B INPP5D INPP5E PI4KA PIK3C2A PIK3C3 PIK3CA PIK3CD PIK3R1 PIK3R4 PIKFYVE PIP4K2A PIP5K1A PLCB1 PTEN SYNJ1 VAC14
